# positive regulation of cristae formation

Organism: Drosophila melanogaster
Source: Gene Ontology annotations
Aspect: biological process
Evidence codes: IGI genetic interaction; IMP mutant phenotype

Any process that activates or increases the frequency, rate or extent of cristae formation.

Genes annotated directly (2):
- Adck1 (aarF domain containing kinase 1): involved in, IMP PMID:31125351
- YME1L (YME1 like ATPase): involved in, IGI with Adck1 PMID:31125351

Identifier: GO:1903852
Synonyms: up regulation of cristae formation; up-regulation of cristae formation; upregulation of cristae formation
Parent terms: is a positive regulation of organelle organization; is a regulation of cristae formation
Regulates: positively regulates cristae formation
